Set: Secondary Active Transmembrane Transporter Activity (GO:0015291)
Species: Homo sapiens
Database: Enrichr library GO Molecular Function 2026
Set type: genes annotated to a Gene Ontology molecular function
Resource: http://www.geneontology.org/

Genes (55):
- ANKH (ANKH inorganic pyrophosphate transport regulator)
- CDH17 (cadherin 17)
- CLCN3 (Cl-/H+ antiporter 3)
- CLCN4 (Cl-/H+ antiporter 4)
- CLCN5 (Cl-/H+ antiporter 5)
- CLCN6 (Cl-/H+ antiporter 6)
- MCU (mitochondrial calcium uniporter)
- SLC16A10 (solute carrier family 16 member 10)
- SLC16A12 (solute carrier family 16 member 12)
- SLC16A2 (solute carrier family 16 member 2)
- SLC16A7 (solute carrier family 16 member 7)
- SLC17A4 (solute carrier family 17 member 4)
- SLC19A1 (solute carrier family 19 member 1)
- SLC1A5 (solute carrier family 1 member 5)
- SLC22A11 (solute carrier family 22 member 11)
- SLC22A4 (solute carrier family 22 member 4)
- SLC22A6 (solute carrier family 22 member 6)
- SLC22A7 (solute carrier family 22 member 7)
- SLC22A9 (solute carrier family 22 member 9)
- SLC25A15 (solute carrier family 25 member 15)
- SLC25A3 (solute carrier family 25 member 3)
- SLC35A1 (solute carrier family 35 member A1)
- SLC35C1 (solute carrier family 35 member C1)
- SLC35D1 (solute carrier family 35 member D1)
- SLC35D2 (solute carrier family 35 member D2)
- SLC35D3 (solute carrier family 35 member D3)
- SLC35D4 (solute carrier family 35 member D4)
- SLC35E1 (solute carrier family 35 member E1)
- SLC35E2B (solute carrier family 35 member E2B)
- SLC35E3 (solute carrier family 35 member E3)
- SLC35E4 (solute carrier family 35 member E4)
- SLC35H1 (solute carrier family 35 member H1)
- SLC46A1 (solute carrier family 46 member 1)
- SLC46A2 (solute carrier family 46 member 2)
- SLC47A1 (solute carrier family 47 member 1)
- SLC47A2 (solute carrier family 47 member 2)
- SLC4A4 (solute carrier family 4 member 4)
- SLC6A4 (solute carrier family 6 member 4)
- SLC7A5 (solute carrier family 7 member 5)
- SLC7A8 (solute carrier family 7 member 8)
- SLC7A9 (solute carrier family 7 member 9)
- SLCO1A2 (solute carrier organic anion transporter family member 1A2)
- SLCO1B1 (solute carrier organic anion transporter family member 1B1)
- SLCO1B3 (solute carrier organic anion transporter family member 1B3)
- SLCO1B3-SLCO1B7 (SLCO1B3-SLCO1B7 readthrough)
- SLCO1C1 (solute carrier organic anion transporter family member 1C1)
- SLCO2A1 (solute carrier organic anion transporter family member 2A1)
- SLCO2B1 (solute carrier organic anion transporter family member 2B1)
- SLCO3A1 (solute carrier organic anion transporter family member 3A1)
- SLCO4A1 (solute carrier organic anion transporter family member 4A1)
- SLCO4C1 (solute carrier organic anion transporter family member 4C1)
- SLCO5A1 (solute carrier organic anion transporter family member 5A1)
- SLCO6A1 (solute carrier organic anion transporter family member 6A1)
- UCP2 (uncoupling protein 2)
- XPR1 (xenotropic and polytropic retrovirus receptor 1)
